Organism: Homo sapiens
Source: DisGeNET, all sources
Class: Neoplastic Process

Score 0.3 or more (1):
- BRAF (B-Raf proto-oncogene, serine/threonine kinase)

Score 0.1 to 0.3 (5):
CD1A EPHB2 MAPK1 MAP2K1 CD207

Score below 0.1, mostly text-mined (98):
- RAF1 (Raf-1 proto-oncogene, serine/threonine kinase)
- ZHX2 (zinc fingers and homeoboxes 2)
- MAP2K7 (mitogen-activated protein kinase kinase 7)
- S100A1 (S100 calcium binding protein A1)
- S100B (S100 calcium binding protein B)
- TP53 (tumor protein p53)
- IL1B (interleukin 1 beta)
- IL17A (interleukin 17A)
- ARAF (A-Raf proto-oncogene, serine/threonine kinase)
- IL1A (interleukin 1 alpha)
- LHCGR (luteinizing hormone/choriogonadotropin receptor)
- TNFRSF11B (TNF receptor superfamily member 11b)
- PECAM1 (platelet and endothelial cell adhesion molecule 1)
- PIK3CD (phosphatidylinositol-4,5-bisphosphate 3-kinase catalytic subunit delta)
- TNF (tumor necrosis factor)
- SMUG1 (single-strand-selective monofunctional uracil-DNA glycosylase 1)
- AR (androgen receptor)
- CD14 (CD14 molecule)
- CD68 (CD68 molecule)
- GNA11 (G protein subunit alpha 11)
- JAG2 (jagged canonical Notch ligand 2)
- NOTCH1 (notch receptor 1)
- NRAS (NRAS proto-oncogene, GTPase)
- PIK3CA (phosphatidylinositol-4,5-bisphosphate 3-kinase catalytic subunit alpha)
- PIK3CB (phosphatidylinositol-4,5-bisphosphate 3-kinase catalytic subunit beta)
- PIK3CG (phosphatidylinositol-4,5-bisphosphate 3-kinase catalytic subunit gamma)
- RELN (reelin)
- CCL22 (C-C motif chemokine ligand 22)
- SPP1 (secreted phosphoprotein 1)
- TNFSF11 (TNF superfamily member 11)
- CD83 (CD83 molecule)
- POSTN (periostin)
- FOXP3 (forkhead box P3)
- SOST (sclerostin)
- AKT1 (AKT serine/threonine kinase 1)
- XIAP (X-linked inhibitor of apoptosis)
- CCND1 (cyclin D1)
- BCL2 (BCL2 apoptosis regulator)
- CASP8 (caspase 8)
- CD86 (CD86 molecule)
- CD34 (CD34 molecule)
- CDK5 (cyclin dependent kinase 5)
- CDKN1A (cyclin dependent kinase inhibitor 1A)
- CDKN2A (cyclin dependent kinase inhibitor 2A)
- CCR6 (C-C motif chemokine receptor 6)
- CCR7 (C-C motif chemokine receptor 7)
- CSF1 (colony stimulating factor 1)
- CSF2 (colony stimulating factor 2)
- CTLA4 (cytotoxic T-lymphocyte associated protein 4)
- DCX (doublecortin)
- FLT3LG (fms related receptor tyrosine kinase 3 ligand)
- FSHR (follicle stimulating hormone receptor)
- GNAQ (G protein subunit alpha q)
- GSN (gelsolin)
- HLA-A (major histocompatibility complex, class I, A)
- HLA-DRB1 (major histocompatibility complex, class II, DR beta 1)
- HTC2 (hypertrichosis 2 (generalized, congenital))
- IFNG (interferon gamma)
- IFNGR1 (interferon gamma receptor 1)
- IGH (immunoglobulin heavy locus)
- IL1RN (interleukin 1 receptor antagonist)
- INSL3 (insulin like 3)
- JAK2 (Janus kinase 2)
- KIR2DL4 (killer cell immunoglobulin like receptor, two Ig domains and long cytoplasmic tail 4)
- KIT (KIT proto-oncogene, receptor tyrosine kinase)
- LIF (LIF interleukin 6 family cytokine)
- LYZ (lysozyme)
- MAP3K1 (mitogen-activated protein kinase kinase kinase 1)
- KITLG (KIT ligand)
- MME (membrane metalloendopeptidase)
- MMP12 (matrix metallopeptidase 12)
- MPO (myeloperoxidase)
- MYD88 (MYD88 innate immune signal transduction adaptor)
- NTRK3 (neurotrophic receptor tyrosine kinase 3)
- OAT (ornithine aminotransferase)
- PAFAH1B1 (platelet activating factor acetylhydrolase 1b regulatory subunit 1)
- PAX5 (paired box 5)
- PDGFB (platelet derived growth factor subunit B)
- PDGFRA (platelet derived growth factor receptor alpha)
- PTPN6 (protein tyrosine phosphatase non-receptor type 6)
- S100A9 (S100 calcium binding protein A9)
- CCL17 (C-C motif chemokine ligand 17)
- FSCN1 (fascin actin-bundling protein 1)
- STK11 (serine/threonine kinase 11)
- TRBV20OR9-2 (T cell receptor beta variable 20/OR9-2 (non-functional))
- TNFRSF1A (TNF receptor superfamily member 1A)
- U2AF1 (U2 small nuclear RNA auxiliary factor 1)
- UCHL1 (ubiquitin C-terminal hydrolase L1)
- TUBA1A (tubulin alpha 1a)
- NR0B2 (nuclear receptor subfamily 0 group B member 2)
- FADD (Fas associated via death domain)
- CFLAR (CASP8 and FADD like apoptosis regulator)
- GNA14 (G protein subunit alpha 14)
- PLEKHA6 (pleckstrin homology domain containing A6)
- STAB1 (stabilin 1)
- AMACR (alpha-methylacyl-CoA racemase)
- IGK (immunoglobulin kappa locus)
- SLC29A3 (solute carrier family 29 member 3)

Disease: Histiocytosis, Langerhans-Cell
UMLS: C0019621
